# HP_REDUCED_MAXIMAL_EXPIRATORY_PRESSURE

Organism: Homo sapiens
Source: MSigDB 2026.2.Hs, Human Phenotype Ontology

Reduced maximal expiratory pressure. A decrease in the maximum amount of pressure of expired air achieved by a person after a full inspiration. [https://orcid.org/0000-0001-5208-3432]

Members (5):
COL6A1, COL6A2, COL6A3, GAA, COL12A1

Exact source: HP:0012497
